Relations of Saccharomyces cerevisiae POP4 in curated interaction databases, through Pathway Commons

POP4 interacts with CCR4 (BioGRID) [PMID 29158339]; NOC4 (BioGRID) [PMID 29361028]; POP1 (IntAct/BioGRID) [PMID 9620854, 11880623, 15637077, 16429126, 16554755, 17881380 and 2 more]; POP5 (IntAct/BioGRID) [PMID 9620854, 11880623, 15637077, 16429126, 16554755, 17881380 and 3 more]; POP7 (IntAct/BioGRID) [PMID 9620854, 11805826, 11880623, 15637077, 16429126, 16554755 and 2 more].
POP4 is in a complex with POP1 (IntAct) [PMID 14681455, 17881380, 20086051, 20627997, 22332141, 25205096 and 1 more]; POP5 (IntAct) [PMID 14681455, 17881380, 20086051, 20627997, 22332141, 25205096 and 1 more]; POP7 (IntAct) [PMID 14681455, 17881380, 20086051, 20627997, 22332141, 25205096 and 1 more].